Disease: congenital generalized lipodystrophy type 3
Species: Danio rerio
Database: Alliance of Genome Resources disease annotations
Description: A congenital generalized lipodystrophy that has material basis in an autosomal recessive mutation of CAV1 on chromosome 7q31.2.
Identifier: DOID:0111137
Synonyms: Berardinelli-Seip Congenital Lipodystrophy, Type 3; BSCL3; CGL3
Parent terms: is a congenital generalized lipodystrophy
Evidence codes: IEA electronic annotation

Associated genes (1):
- cav1 (caveolin 1): implicated via orthology, IEA based on CAV1 (Hsa)
